microRNA set: CD2BP2
Species: Homo sapiens
Database: miEAA, NPInter mature

microRNAs (6):
- hsa-miR-449b-3p
- hsa-miR-345-5p
- hsa-miR-4301
- hsa-miR-615-3p
- hsa-miR-3679-3p
- hsa-miR-4286
